Organism: Homo sapiens
Source: Harmonizome dataset HPO Gene-Disease Associations
Set type: phenotype
Association: gene-phenotype associations by mapping disease genes to disease phenotypes
Measurement: association by data aggregation

Genes (87):
- LIFR (LIF receptor subunit alpha)
- SMC1A (structural maintenance of chromosomes 1A)
- RMRP (RNA component of mitochondrial RNA processing endoribonuclease)
- HYLS1 (HYLS1 centriolar and ciliogenesis associated)
- CCDC8 (coiled-coil domain containing 8 subunit of 3M complex)
- SERPINH1 (serpin family H member 1)
- PSAT1 (phosphoserine aminotransferase 1)
- ADAMTS2 (ADAM metallopeptidase with thrombospondin type 1 motif 2)
- FGFR3 (fibroblast growth factor receptor 3)
- ROR2 (ROR family WNT receptor 2)
- SLC26A2 (solute carrier family 26 member 2)
- ACAN (aggrecan)
- KIF7 (kinesin family member 7)
- TRPV4 (transient receptor potential cation channel subfamily V member 4)
- GPC6 (glypican 6)
- MATN3 (matrilin 3)
- BMPR1B (bone morphogenetic protein receptor type 1B)
- KIF22 (kinesin family member 22)
- COL9A2 (collagen type IX alpha 2 chain)
- NPR2 (natriuretic peptide receptor 2)
- PDE4D (phosphodiesterase 4D)
- FBN1 (fibrillin 1)
- WDR19 (WD repeat domain 19)
- RNU4ATAC (RNA, U4atac small nuclear)
- SHOX (SHOX homeobox)
- EXT1 (exostosin glycosyltransferase 1)
- COL11A1 (collagen type XI alpha 1 chain)
- ANTXR2 (ANTXR cell adhesion molecule 2)
- FAM20C (FAM20C golgi associated secretory pathway kinase)
- HHAT (hedgehog acyltransferase)
- NBAS (NBAS subunit of NRZ tethering complex)
- GDF5 (growth differentiation factor 5)
- COL9A1 (collagen type IX alpha 1 chain)
- IHH (Indian hedgehog signaling molecule)
- COL11A2 (collagen type XI alpha 2 chain)
- PAPSS2 (3'-phosphoadenosine 5'-phosphosulfate synthase 2)
- RAD21 (RAD21 cohesin complex component)
- B3GLCT (beta 3-glucosyltransferase)
- HDAC8 (histone deacetylase 8)
- PCNT (pericentrin)
- SLCO5A1 (solute carrier organic anion transporter family member 5A1)
- ACTB (actin beta)
- OBSL1 (obscurin like cytoskeletal adaptor 1)
- DYNC2H1 (dynein cytoplasmic 2 heavy chain 1)
- CILK1 (ciliogenesis associated kinase 1)
- FAM111A (FAM111 trypsin like peptidase A)
- COMP (cartilage oligomeric matrix protein)
- GLUL (glutamate-ammonia ligase)
- DHCR7 (7-dehydrocholesterol reductase)
- CD96 (CD96 molecule)
- NIPBL (NIPBL cohesin loading factor)
- COL2A1 (collagen type II alpha 1 chain)
- IDH1 (isocitrate dehydrogenase (NADP(+)) 1)
- IFT172 (intraflagellar transport 172)
- LRP4 (LDL receptor related protein 4)
- SLC35D1 (solute carrier family 35 member D1)
- NEK1 (NIMA related kinase 1)
- MPST (mercaptopyruvate sulfurtransferase)
- CDKN1C (cyclin dependent kinase inhibitor 1C)
- ALPL (alkaline phosphatase, biomineralization associated)
- ADAMTSL2 (ADAMTS like 2)
- IFT140 (intraflagellar transport 140)
- HSPG2 (heparan sulfate proteoglycan 2)
- IFT80 (intraflagellar transport 80)
- SULF1 (sulfatase 1)
- CUL7 (cullin 7)
- DYNC2I2 (dynein 2 intermediate chain 2)
- PTH1R (parathyroid hormone 1 receptor)
- EXT2 (exostosin glycosyltransferase 2)
- DYNC2I1 (dynein 2 intermediate chain 1)
- PRKAR1A (protein kinase cAMP-dependent type I regulatory subunit alpha)
- LBR (lamin B receptor)
- GLI3 (GLI family zinc finger 3)
- COL9A3 (collagen type IX alpha 3 chain)
- TTC21B (tetratricopeptide repeat domain 21B)
- B3GALT6 (beta-1,3-galactosyltransferase 6)
- TCTN3 (tectonic family member 3)
- SMC3 (structural maintenance of chromosomes 3)
- SETBP1 (SET binding protein 1)
- IDH2 (isocitrate dehydrogenase (NADP(+)) 2)
- TRIP11 (thyroid hormone receptor interactor 11)
- PHGDH (phosphoglycerate dehydrogenase)
- TRAPPC2 (trafficking protein particle complex subunit 2)
- WNT7A (Wnt family member 7A)
- CRTAP (cartilage associated protein)
- DDR2 (discoidin domain receptor tyrosine kinase 2)
- WNT5A (Wnt family member 5A)

Set: micromelia
The presence of abnormally small extremities. (Human Phenotype Ontology, HP_0002983)
Link: http://compbio.charite.de/hpoweb/showterm?id=HP:0002983
